Organism: Homo sapiens
Source: Enrichr library Rare Diseases AutoRIF ARCHS4 Predictions
Set type: genes associated with a disease
Resource: https://amp.pharm.mssm.edu/geneshot/

Genes (200):
A2M, ABCA2, ABCD1, ABR, ACAA1, ACADVL, ACAP3, ACP2, ACSL1, ACSM5, AGFG2, AGPAT3, AGT, ALB, ALDH2, ALDH4A1, AMBP, ANXA11, APOC1, APOC4-APOC2, APOE, APOH, ARHGAP31, ARHGEF10L, ARHGEF11,
ARL8A, ASGR2, ATRN, BCL2L2, BCL3, BOK, C1orf115, C1QC, C1RL, C1S, C2, C2orf72, C3, C4A, C4B, C8A, C8B, CAMTA2, CD81, CDK18, CEBPB, CFB, CHMP4B, CLCN7, CLPTM1,
CPB2, CREG1, CTSB, CTSD, CTSZ, CXCL16, CYP27A1, DNAJB2, DNAJC5, EPHX1, F11, F2, F5, F7, FCGRT, FGA, FGB, FGG, FGL1, FLVCR2, FTCD, FURIN, GAA, GAK, GAS7,
GJB1, GLUD1, GNS, GPR84, GRAMD1A, GRINA, GRN, GSN, H6PD, HELZ2, HNMT, HPN, HPR, ICAM1, IL13RA1, INF2, ITIH1, ITIH2, ITIH3, ITPK1, KCNQ1, LAMP1, LILRB4, LMTK1, LRP1,
LRP10, MAN2B1, MAOB, MAP3K11, MAPK8IP3, MAT1A, MGAT1, MGLL, MINK1, MLXIPL, MST1, MST1P2, MTSS2, MYRF, NACC2, NAGLU, NAPA, NDRG2, NINJ1, NR1H3, NUCB1, OAF, OGFR, ORM2, PAH,
PC, PCYT2, PDXK, PFKFB3, PIP5K1C, PLAUR, PLEKHB1, PLEKHM2, PLXNB2, PNPLA6, POR, PPARD, PPP1R12C, PPP6R2, PROC, PRODH2, PSAP, PXDC1, RAB20, RAB5C, RALGDS, RASSF4, RNF19B, RRBP1, RXRA,
SBF1, SBNO2, SDF4, SEC16B, SELENOP, SERPINA1, SERPINA5, SERPIND1, SERPINF2, SERPING1, SIGLEC1, SIRPA, SLC12A4, SLC15A3, SLC38A10, SLC38A3, SLC43A2, SLC66A2, SLCO2B1, SPHK1, SPSB1, SQOR, SQSTM1, SRC, ST6GALNAC6,
TAOK2, TBC1D9B, TF, TFE3, TGOLN2, TICAM1, TJP2, TMBIM1, TMEM127, TMEM63B, TMT1A, TNIP1, TNS2, TNS3, TOLLIP, TOM1, TP53INP2, TPCN1, TYMP, UGT2B10, USF2, VTN, WBP2, ZC3H12A, ZSWIM8

Set: Pseudotumor cerebri
